GO term: 3'-5' DNA helicase activity
Species: Escherichia coli K-12
Database: Gene Ontology annotations
Description: Unwinding a DNA helix in the direction 5' to 3', driven by ATP hydrolysis.
Identifier: GO:0043138
Synonyms: 3' to 5' DNA helicase activity; ATP-dependent 3' to 5' DNA helicase activity; ATP-dependent 3'-5' DNA helicase activity
Parent terms: is a DNA helicase activity
Aspect: molecular function
Evidence codes: EXP inferred from experiment; IBA biological aspect of ancestor; IDA direct assay; IEA electronic annotation

Genes annotated directly (8):
- helD (DNA helicase IV): enables, IDA PMID:2822720; IEA; IBA
- lhr (ATP-dependent helicase Lhr): enables, EXP PMID:33744958; IEA
- priA (primosomal protein N'): enables, EXP PMID:10356325; EXP PMID:1313026; IDA PMID:2170365; EXP PMID:23193948; 7 more
- recB (exodeoxyribonuclease V subunit RecB): enables, EXP PMID:12815437; EXP PMID:12815438; EXP PMID:9448271; IEA; 1 more
- recG (ATP-dependent DNA helicase RecG): enables, EXP PMID:7957087; IEA
- recQ (ATP-dependent DNA helicase RecQ): enables, EXP PMID:12771204; IDA PMID:2164680; EXP PMID:23657261; IEA; 1 more
- rep (ATP-dependent DNA helicase Rep): enables, EXP PMID:11428893; EXP PMID:221901; IEA; IBA
- uvrD (DNA helicase II): enables, IDA PMID:2170128; EXP PMID:8419285; IEA; IBA
